Organism: Mus musculus
Source: miEAA, miRTarBase mature

microRNAs (1):
mmu-miR-124-3p

microRNA set: Serpinb6a
